Organism: Homo sapiens
Source: Rat Genome Database disease ontology annotations
Evidence codes: EXP inferred from experiment; IAGP association of genotype and phenotype; ISO sequence orthology; ISS sequence or structural similarity

Genes annotated directly (4):
- SLCO1A2 (solute carrier organic anion transporter family member 1A2): ISO PMID:14731123
- RDX (radixin): ISS from MouseDO
- ABCC2 (ATP binding cassette subfamily C member 2): EXP from CTD PMID:16952291; IAGP from ClinVar; IAGP from OMIM; 17 more | susceptibility, IAGP PMID:10053008
- ABCC3 (ATP binding cassette subfamily C member 3): ISO PMID:14731123

Disease: Dubin-Johnson syndrome
A bilirubin metabolic disorder that involves elevated levels of unconjugated bilirubin without elevation of liver alanine transaminase and aspartate transaminase enzymes as a result of the deficient ability of hepatocytes to secrete conjugated bilirubin into the bile.
Identifier: DOID:12308
Synonyms: ABCC2-RELATED CONDITION; ABCC2-RELATED DISORDERS; chronic idiopathic jaundice; chronic idiopathic jaundices; DJS; HBLRDJ
Parent terms: is a neonatal jaundice; is a Hereditary Hyperbilirubinemia
